Organism: Rattus norvegicus
Source: TFLink, small- and large-scale evidence

Targets (397):
Abi1, Acadsb, Aco2, Acsl6, Actl6b, Actn2, Adcyap1, Adnp, Adss2, Aga, Agl, Aip, Akain1, Akap11, Alg12, Ankfy1, Ankhd1, Ankrd49, Ash2l, Asph, Asphd1, Atf2, Atf4, Atf7, Atp6v1b2,
Atpsckmt, Banp, Bdnf, Bicdl1, Bod1, Brf1, Bsx, Btbd10, Bzw1, C1h11orf58, Ca3, Cacng2, Cacng3, Calb1, Calr3, Camk2d, Cand1, Cartpt, Caskin2, Ccdc62, Ccdc92b, Ccnb1, Ccng2, Ccnt1, Cct5,
Cct8, Cdc20, Cdc45, Cdk12, Cdk5, Celf6, Celsr3, Cenpt, Cep350, Chmp1a, Chpf, Chrm4, Chrnb2, Ciapin1, Cip2a, Ckmt1, Clptm1, Cltc, Cntnap5b, Coq9, Cox11, Coxfa4l3, Crebzf, Creld2, Ctbp1,
Cwf19l2, Cyb5d1, Cyb5r4, Cyc1, Dars1, Dcaf6, Dctn2, Ddhd2, Ddx20, Ddx25, Denr, Dguok, Dhx9, Diablo, Disp2, Dnai4, Dnajb4, Dnajc27, Dner, Drc4, Drg1, Edrf1, Eif4a3, Eif4ebp3, Erh,
Esf1, Exo5, Exoc8, Exosc10, Fadd, Fads1, Fam163b, Fbll1, Fbxo36, Fdft1, Fubp1, Gabpb1, Gdi2, Gfi1b, Ggnbp2, Gid8, Glra1, Gltp, Gmppa, Gnb2, Golm2, Gpatch3, Gpr158, Gpr19, Gpr26,
Gria2, Grin1, Grk4, Grm2, Gsx1, Gtf2a1, Gucy1a2, Haspin, Herc1, Hnrnpa0, Hnrnpc, Hnrnph3, Hrh3, Hs3st2, Hsbp1, Hspa4, Htr5a, Iffo1, Ift74, Ikzf5, Ireb2, Ist1, Kcnb1, Kcnh6, Kcnk12,
Kcns2, Kdm3a, Kiaa0319l, Kiaa1191, Kif24, Kpna2, Krt86, Lamp1, Lcmt2, Lhfpl5, Lhx3, Lrif1, Lrp11, Lrp3, Lrp6, Lsm14a, Lsm3, Lsm8, Luc7l2, Lyrm7, Mad1l1, Madd, Mak16, Map2k2, Mapk11,
Mapk14, Mapk8ip2, Marchf7, Matr3, Mau2, Mboat2, Mbtps1, Mdh2, Med1, Mettl16, Micos10, Micu2, Mms22l, Mob1a, Mob1b, Mpc2, Mre11, Mrpl57, Mrps14, Mrps7, Mterf1, Mtf2, Mxd4, Myef2, Mysm1,
Naa35, Nanp, Ncapg, Ncdn, Ncoa4, Ndufa11, Ndufa7, Ndufaf5, Nefm, Nell2, Neurod4, Nol11, Nol9, Nop14, Npdc1, Npm1, Nppb, Nptn, Nubp2, Nudt2, Nyap2, Ofd1, Ogt, Oprm1, Or2k2,
Paip2b, Pclo, Pcnt, Pcsk1, Pex5l, Pfkfb2, Pgbd5, Phf12, Phf5a, Plekhj1, Pnpla6, Pole, Polr2d, Ppp1r12a, Ppp4r3b, Prdx1, Prkag1, Prkrip1, Prlhr, Prr11, Psd, Psmb2, Pten, Ptges3, Ptpn4,
Ptprn2, Puf60, Pum2, Pura, Pxmp2, Qrich1, Rab33b, Rab39a, Rab3c, Rab4b, Rbm15, Rbpj, Relch, Rnf167, Rnf4, Rnpc3, Rph3a, Rpl10a, Rpl12, Rpl26, Rpp38, Rps11, Rps15, Rps28, Rps3a,
Rps7, Rraga, Rsl1, RT1-S3, Rundc3a, Rxfp3, Rxrb, Sap18-ps1, Scamp5, Scg2, Scg3, Scgn, Scn2a, Scrt1, Scrt2, Sec14l5, Sec23ip, Septin7, Sez6, Sez6l2, Sf3a2, Ska2, Ska3, Slc12a2, Slc15a4,
Slc17a6, Slc25a11, Slc25a4, Slc35b4, Slc39a3, Slc39a7, Slc39a9, Slc5a11, Slc6a5, Slitrk1, Smarca5, Smarcd2, Smdt1, Smg5, Smg7, Smpd3, Snrnp70, Snrpg, Spata33, Spc25, Spdl1, Sprtn, Spsb3, Srm, Srp19,
Srrm3, Srrm4, Srsf10, Srsf4, Srsf7, Ssbp1, Ssmem1, Ssr1, Stmn3, Stxbp4, Styxl1, Sugp1, Supt5h, Syn1, Syt14, Tardbp, Tas1r1, Tcf25, Tcf3, Thap11, Thap2, Tigd3, Tmco1, Tmem107, Tmem134,
Tmem179, Tmem18, Tmem183a, Tmem198, Tmem209, Tph2, Trim67, Trim9, Trip12, Troap, Trpc7, Trpm2, Tsen54, Tspyl1, Tsr3, Ttbk2, Ttc14, Ttc39d, Ttc9b, Tubgcp5, Ubr3, Ucn, Ufd1, Uhrf2, Unc80,
Usp47, Usp53, Utp3, Vdac3, Vip, Vmac, Vps26b, Vps4b, Vwc2l, Wnk1, Wrap53, Xpc, Yif1a, Yy1, Zfc3h1, Zfp335, Zfp386, Zfp414, Zfp512b, Zfp91, Zkscan2, Zrsr2-ps1

Transcription factor: Rest (RE1-silencing transcription factor)
